# nuclear type mitochondrial complex I deficiency 21

Organism: Homo sapiens
Source: Alliance of Genome Resources disease annotations
Evidence codes: IAGP association of genotype and phenotype

A nuclear type mitochondrial complex I deficiency that has material basis in homozygous or compound heterozygous mutation in the NUBPL gene on chromosome 14q12.

Associated genes (1):
- NUBPL (NUBP iron-sulfur cluster assembly factor, mitochondrial): implicated, IAGP

Identifier: DOID:0112088
Synonyms: MC1DN21; NUBPL-RELATED CONDITION
Parent terms: is a autosomal recessive disease; is a nuclear type mitochondrial complex I deficiency
